Organism: Mus musculus (genes given as human orthologs)
Source: Harmonizome dataset ENCODE Transcription Factor Binding Site Profiles
Set type: transcription factor binding site profile
Association: gene-transcription factor binding site profile associations by binding of transcription factor near transcription start site of gene in cell line
Measurement: transcription factor DNA-binding by ChIP-seq

Genes (2125):
AACS AAK1 AAMP AARS2 ABCB8 ABCC5 ABCE1 ABCF2 ABHD12 ABHD13 ABHD4 ABHD8 ABI1 ABL1 ABRAXAS2 ACAD10 ACAD8 ACADVL ACBD5 ACLY ACOX3 ACP2 ACP6 ACSF3 ACTMAP
ACTR1A ACTR8 ADAT1 ADAT2 ADCK1 ADD1 ADNP ADO ADPRM ADRM1 AFG1L AFG2A AFG2B AGGF1 AGPS AHCYL1 AHCYL2 AHDC1 AHSA1 AIMP1 AIRIM AKIRIN2 AKT1S1 AKT2 ALG12
ALG14 ALKBH1 ALKBH8 ALYREF AMMECR1L AMN1 ANAPC10 ANAPC11 ANAPC13 ANAPC2 ANKHD1 ANKIB1 ANKLE2 ANKRA2 ANKRD11 ANKRD13A ANKRD13C ANKRD40 ANKS1A ANKS3 AP1G1 AP2B1 AP2M1 AP2S1 AP4E1
AP5S1 APBA3 APH1A API5 APLF AQR ARB2A ARCN1 AREL1 ARF1 ARF4 ARF6 ARFGAP1 ARFIP2 ARFRP1 ARGLU1 ARHGAP1 ARHGAP19 ARHGEF12 ARID4B ARID5A ARK2N ARL10 ARL14EP ARL6IP4
ARL6IP6 ARMC1 ARMC5 ARMCX5 ARMH3 ARPP19 ARSK ARV1 ASB13 ASB3 ASB6 ASXL1 ASXL2 ATAD1 ATE1 ATF4 ATF5 ATF6 ATF6B ATG101 ATG16L1 ATG2B ATG4A ATG4B ATG7
ATP11C ATP13A2 ATP5F1A ATP5F1D ATP5F1E ATP5ME ATP5MJ ATP5PD ATP5PF ATP5PO ATP6V0B ATP6V1F ATP6V1G2 ATP6V1H ATP9B ATPAF2 ATXN2 ATXN2L ATXN7L2 AUP1 AURKA AURKAIP1 AZI2 B3GALNT2 B3GALT6
B4GALNT2 B4GALT7 BABAM1 BAG5 BANF1 BAP1 BBS5 BCKDK BCL2L12 BCS1L BDP1 BET1 BET1L BICD2 BIN3 BIVM BLOC1S4 BLZF1 BOD1 BOD1L1 BOLA2 BPNT2 BRAP BRD3 BRD9
BRF2 BRIX1 BRME1 BRMS1 BRMS1L BRPF1 BRWD1 BTRC BUB1B BUB3 BYSL C11orf58 C11orf71 C12orf43 C16orf86 C18ORF21 C18orf32 C19orf44 C19orf47 C19orf81 C1D C1orf159 C1orf54 C1QBP C2CD3
C2orf42 C3orf38 C4orf46 C6orf120 C8orf33 C8orf76 C9orf40 C9orf43 C9orf72 C9orf78 CA11 CAAP1 CACNA1F CACTIN CACYBP CAGE1 CALCOCO1 CALM1 CALM2 CALM3 CALR3 CAMLG CAND1 CANT1 CAPN10
CARF CASTOR2 CATSPERD CBLL1 CBR4 CBX1 CC2D1A CCAR2 CCDC117 CCDC124 CCDC126 CCDC142 CCDC146 CCDC174 CCDC18 CCDC191 CCDC22 CCDC25 CCDC57 CCDC59 CCDC71 CCDC77 CCDC86 CCDC88A CCDC97
CCNA2 CCNG2 CCNI CCNK CCNT2 CCP110 CCPG1 CCT8 CCZ1 CD2BP2 CDC16 CDC23 CDC26 CDC34 CDC40 CDC45 CDC50A CDCA2 CDCA3 CDCA5 CDCA8 CDIP1 CDK10 CDK11B CDK19
CDK5 CDK5RAP2 CDK8 CDK9 CDKAL1 CDKL3 CENPE CENPL CENPO CENPT CEP104 CEP128 CEP290 CEP57L1 CEP63 CEP97 CEPT1 CERT1 CFAP20 CFAP57 CFAP68 CFDP1 CFL1 CGGBP1 CHAC2
CHCHD1 CHCHD3 CHCHD4 CHCHD5 CHCHD6 CHD6 CHEK2 CHERP CHFR CHIT1 CHM CHMP1B CHMP4B CHMP6 CHMP7 CIAO1 CIAO2A CIAO2B CIAO3 CIAPIN1 CILK1 CIRSR CLASRP CLCN7 CLDN25
CLEC16A CLHC1 CLINT1 CLK3 CLNS1A CLP1 CLPB CLPP CLPTM1 CLPTM1L CLTC CMAS CMSS1 CNEP1R1 CNIH4 CNNM3 CNOT1 CNOT10 CNOT11 CNOT2 CNOT4 CNST CNTD1 COA3 COA5
COA8 COG2 COG3 COG7 COG8 COMMD2 COMMD5 COMMD9 COPA COPE COPS2 COPS6 COPS7A COPS8 COQ2 COQ6 COQ9 COX14 COX19 COX4I1 COX6A1 COX6A2 COX7A2 COX7B COX7C
CPAP CPEB3 CPOX CPSF1 CPSF4 CRADD CRBN CRCP CREB3 CREBBP CREBL2 CREBRF CRELD2 CRK CRLS1 CRNKL1 CRTC2 CRYZL1 CSDE1 CSNK1D CSNK1G1 CSNK1G2 CSNK2A1 CSNK2B CSRNP2
CSTF1 CTDP1 CTF1 CTNNB1 CTNNBL1 CTNS CTR9 CTU1 CTU2 CUL2 CWC22 CWC25 CWC27 CXXC1 CYB561D2 CYB5D1 CYB5D2 CYC1 CYCS CZIB D2HGDH DAAM1 DAD1 DARS2 DAXX
DAZAP1 DCAF1 DCAF17 DCAF8 DCP1A DCPS DCTN2 DCTN5 DCUN1D2 DCUN1D3 DCUN1D5 DDA1 DDI2 DDX18 DDX23 DDX24 DDX25 DDX27 DDX28 DDX46 DDX47 DDX49 DDX51 DDX55 DEDD
DENND1A DEPTOR DESI2 DET1 DFFA DFFB DGAT1 DHX16 DHX29 DHX30 DHX33 DHX38 DHX57 DIMT1 DIS3 DLAT DLD DMAC1 DNAAF5 DNAJB11 DNAJB12 DNAJB6 DNAJC11 DNAJC12 DNAJC14
DNAJC16 DNAJC17 DNAJC18 DNAJC19 DNAJC28 DNAJC5 DNAJC9 DNALI1 DNASE1L1 DNLZ DNM1L DNTTIP1 DNTTIP2 DOCK4 DOHH DPAGT1 DPCD DPF1 DPH2 DPH5 DPM2 DPM3 DPP8 DPP9 DRAM2
DRC7 DTX2 DUS2 DUS3L DXO DYM DYNC1H1 DYNC1I2 DYNC2I2 DZANK1 E4F1 EAF2 EAPP EBNA1BP2 ECD EDC4 EDEM2 EDEM3 EEF1B2 EEF1G EFL1 EGR1 EGR2 EHD3 EIF1AD
EIF1AX EIF2A EIF2AK3 EIF2B1 EIF2B2 EIF2B3 EIF2B4 EIF2B5 EIF2S2 EIF3C EIF3D EIF3E EIF3F EIF3I EIF3L EIF3M EIF4A3 EIF4E EIF4E2 EIF4G3 EIF5B ELMOD3 ELOC ELOVL5 ELP3
ELP6 EMC1 EMC8 EMG1 EML6 EMSY ENKD1 ENOX2 ENTR1 ENY2 EP400 EPN1 EPRS1 EPS15L1 ERAL1 ERCC8 ERH ERI3 ERLEC1 ERLIN2 ERO1B ERP44 ESCO2 ESF1 ESPL1
ESS2 ETFDH EXO1 EXOC1 EXOC2 EXOC4 EXOC6B EXOC7 EXOC8 EXOSC1 EXOSC2 EXOSC4 EXOSC6 EXTL3 EYA3 FAAP100 FADD FAF1 FAHD2A FAM114A2 FAM120C FAM149B1 FAM156A FAM161B FAM168A
FAM185A FAM193A FAM193B FAM222A FAM78A FAM8A1 FARSA FASTK FASTKD1 FASTKD4 FASTKD5 FAU FBF1 FBXL12 FBXL18 FBXL19 FBXL20 FBXL9P FBXO36 FBXO38 FBXO42 FBXO45 FBXO46 FBXO9 FBXW11
FBXW2 FBXW8 FCF1 FCHSD1 FCSK FDXACB1 FDXR FEM1A FEN1 FERRY3 FGD6 FIRRM FKBP15 FKBP1B FKBPL FKTN FOXA3 FOXJ3 FOXO4 FRG1 FRS2 FTO FTSJ1 FTSJ3 FUNDC1
FYCO1 G6PD GABPA GABPB1 GALE GALK2 GAPVD1 GAR1 GARS1 GATB GATC GBA1 GBF1 GCN1 GDAP2 GDI1 GEMIN6 GEMIN7 GET3 GFM1 GFM2 GFUS GGCX GGPS1 GID4
GIPC1 GIT2 GLE1 GMFB GMPPA GMPR2 GNB2 GOLGA1 GOLGA2 GOLGA7 GOLT1B GON7 GORASP2 GOSR1 GPALPP1 GPAM GPANK1 GPATCH4 GPBP1L1 GPKOW GPN2 GPR107 GPR108 GPRASP1 GPS1
GPS2 GPT2 GRK5 GRPEL1 GRWD1 GSK3A GSKIP GSPT1 GSTCD GSTZ1 GTF2A2 GTF2F2 GTF2H3 GTF2H4 GTF2H5 GTF2I GTPBP2 GTPBP3 GTPBP8 GTSE1 GUF1 HACD2 HACE1 HARS1 HARS2
HAUS1 HAUS6 HAX1 HBP1 HBS1L HCFC1R1 HDAC8 HDHD5 HEATR1 HEATR6 HEXIM2 HIGD2A HIKESHI HINT3 HMBOX1 HMG20A HMGXB3 HMMR HOXD8 HP1BP3 HSBP1 HSCB HSD17B4 HSP90AB1 HSP90B1
HSPA13 HSPA5 HSPB9 HSPD1 HSPE1 HSPH1 HTRA2 HTT HYCC2 IER2 IFRD2 IFT20 IFT22 IFT88 IFTAP IGBP1 IGHMBP2 IK IL4I1 ILK ILRUN IMMT IMP4 IMPACT ING3
ING4 INIP INMT INO80D INPP5B INTS1 INTS12 INTS4 INTS9 INVS IPO11 IPO13 IPO7 IPO8 IPPK IQCK IQGAP3 IRF2BP1 IRF3 IRGQ ISG20L2 IST1 ITCH ITFG1 ITPR1
ITSN1 IZUMO1 JARID2 JMJD6 JOSD2 JRK JTB KAT2A KAT7 KAT8 KATNAL1 KATNB1 KBTBD4 KBTBD7 KBTBD8 KCTD2 KCTD21 KCTD3 KCTD5 KCTD9 KDM5A KDM5B KDM5C KDM5D KHDC4
KIAA0232 KIAA0319L KIAA1191 KIAA2013 KIF11 KIF21B KIF2C KIFAP3 KIFBP KLC4 KLHDC10 KLHDC3 KLHDC4 KLHDC8B KLHL12 KLHL17 KLHL20 KLHL24 KLHL28 KLHL8 KMT2A KMT2B KMT5B KNOP1 KNSTRN
KPNA3 KPNB1 KRIT1 KRR1 KTI12 L3MBTL2 LAMTOR2 LARS1 LATS1 LCLAT1 LCMT1 LCORL LEMD2 LENG8 LEO1 LETM1 LIAS LIG1 LIG4 LIN37 LLGL1 LMAN2 LMF2 LMNB2 LOC100505767
LONP1 LRP6 LRPPRC LRRC45 LRRC47 LRRC59 LRRC8A LRSAM1 LRTOMT LRWD1 LSM4 LSM5 LTO1 LUC7L LYRM1 LYSMD1 LZIC LZTR1 M6PR MACROD1 MACROH2A1 MADD MAEA MAF1 MAIP1
MAN1B1 MANBAL MAP1LC3B MAP2K5 MAP2K6 MAP3K10 MAP3K11 MAPKAPK5 MARCHF5 MARS1 MASTL MAU2 MAX MBD5 MBIP MBTPS2 MCM3AP MCM8 MCMBP MCRS1 MDH1 MEA1 MED11 MED15 MED19
MED20 MED24 MED25 MED27 MED29 MED6 MED8 MEF2A MEN1 METTL13 METTL14 METTL17 METTL18 METTL23 METTL25 METTL25B METTL3 METTL8 METTL9 MEX3A MFAP1 MFAP3 MFF MFN2 MGST3
MIB2 MICOS13 MIEF1 MIGA1 MIMS1 MIR22HG MIR2861 MIR3960 MITD1 MITF MKKS MKRN2 MMACHC MMADHC MMGT1 MOB2 MOB3C MOCS1 MON1A MORF4L1 MORN2 MOSPD3 MPI MRPL1 MRPL11
MRPL12 MRPL15 MRPL16 MRPL19 MRPL2 MRPL20 MRPL21 MRPL24 MRPL30 MRPL32 MRPL34 MRPL36 MRPL42 MRPL43 MRPL44 MRPL46 MRPL47 MRPL49 MRPL50 MRPL53 MRPL54 MRPS10 MRPS11 MRPS15 MRPS18A
MRPS22 MRPS23 MRPS25 MRPS30 MRPS31 MRPS33 MRPS5 MRTO4 MSL3 MST1 MTF2 MTFP1 MTG1 MTG2 MTMR10 MTOR MTPAP MTPN MTR MTRES1 MTREX MTTP MTX1 MTX3 MUL1
MUS81 MVB12A MYBBP1A MYNN MYORG MZF1 N4BP1 N4BP2L2 NAA15 NAA20 NAA30 NAA38 NAA60 NACA NACC1 NADK NAP1L4 NAPA NAPG NARS1 NAT10 NAT2 NAT9 NAXD NCAPH2
NCBP2 NCDN NCLN NCOA3 NCOA5 NCSTN NDC1 NDOR1 NDRG3 NDUFA1 NDUFA10 NDUFA13 NDUFA2 NDUFA3 NDUFA9 NDUFAB1 NDUFAF1 NDUFAF2 NDUFAF5 NDUFAF8 NDUFB2 NDUFB3 NDUFB4 NDUFB5 NDUFB7
NDUFS1 NDUFS2 NDUFS3 NDUFS4 NDUFS5 NDUFS6 NDUFS8 NDUFV1 NECAP2 NEDD8 NEIL1 NEK4 NEK9 NELFA NELFB NELFE NEURL4 NF2 NFKBIB NFKBIL1 NFS1 NFX1 NFXL1 NGRN NHLRC3
NICN1 NIFK NIP7 NIT1 NKIRAS1 NKIRAS2 NME7 NMNAT1 NMT1 NOC4L NOL6 NOL7 NOL9 NOP10 NOP16 NOP53 NOTCH2 NPRL2 NRDE2 NSA2 NSMCE3 NSUN5 NTAN1 NTHL1 NUB1
NUBP2 NUCB1 NUDCD1 NUDCD2 NUDT13 NUDT21 NUDT6 NUF2 NUFIP1 NUP107 NUP133 NUP153 NUP155 NUP205 NUP214 NUP35 NUP37 NUP58 NUP62 NXT1 OCIAD1 ODR4 OGFOD1 OGG1 OGT
OPA1 ORC4 ORMDL3 OS9 OSBPL11 OSCAR OTUB1 OTUD4 OXA1L PA2G4 PABIR2 PACC1 PACRG PAF1 PAFAH2 PAK1IP1 PALB2 PAN2 PAN3 PANK3 PANK4 PAPOLA PARG PARK7 PARP6
PARPBP PASK PCBP1 PCED1A PCGF6 PCIF1 PCM1 PCNX3 PDCD10 PDCD2L PDCD5 PDCD7 PDE6D PDIK1L PDPK1 PDPR PDSS2 PEAK1 PELI1 PET100 PEX12 PEX14 PEX26 PEX3 PEX6
PEX7 PFDN2 PFDN6 PGAM5 PGGT1B PGLS PGM2L1 PHAF1 PHB1 PHB2 PHF12 PHF13 PHF14 PHF21A PHF23 PHF6 PHF7 PHIP PHKB PHLPP1 PIBF1 PIERCE2 PIGC PIGK PIGQ
PIGU PIK3C3 PIM3 PIN4 PINLYP PKM PLA2G6 PLAA PLD3 PLEKHJ1 PLOD3 PLPP7 PMPCA PNISR PNKD PNPLA6 POC1A POC5 POGLUT2 POGZ POLD3 POLE3 POLK POLL POLQ
POLR1B POLR1G POLR1H POLR1HASP POLR2J POLR2L POLR2M POLR3A POLR3F POLRMT POM121 POMP POMT2 POP1 PPCDC PPIB PPIG PPIH PPIL2 PPIL3 PPIL4 PPME1 PPP1CC PPP1R12A PPP1R12B
PPP1R12C PPP1R13L PPP1R35 PPP1R7 PPP2CB PPP2R2A PPP2R2D PPP2R3C PPP2R5B PPP2R5E PPP4C PPP6C PPRC1 PPTC7 PRAF2 PRCC PRIM1 PRKACB PRKCI PRKN PRKRIP1 PRMT6 PRMT7 PRORP PROSER1
PRPF18 PRPF19 PRPF31 PRPF38B PRPF4 PRPF40A PRPF6 PRPF8 PRPSAP1 PSENEN PSKH1 PSMA1 PSMA2 PSMA5 PSMA6 PSMB1 PSMB5 PSMB6 PSMB7 PSMC3 PSMC4 PSMC5 PSMD10 PSMD11 PSMD13
PSMD2 PSMD3 PSMD6 PSMD7 PSMD9 PSMG3 PTCD1 PTEN PTMA PTOV1 PTPN11 PTPN23 PTRH1 PTRHD1 PUM3 PUS3 PYROXD1 QTRT2 R3HCC1L R3HDM1 RAB12 RAB18 RAB1A RAB1B RAB29
RAB30 RAB5C RAB5IF RAB8B RABAC1 RABEPK RABGAP1 RABL6 RAD1 RAD17 RAD18 RAD51 RAD51AP1 RAD51B RAD52 RALA RALBP1 RALGAPA2 RALGAPB RAMAC RANBP1 RANBP10 RANBP2 RANGAP1 RARS1
RB1CC1 RBAK RBCK1 RBL2 RBM17 RBM22 RBM25 RBM26 RBM28 RBM34 RBM38 RBM41 RBM42 RBM6 RBM7 RBSN RBX1 RCAN1 RCC1L RCOR1 RDH11 RDH12 RDH13 RDH14 RECQL
RECQL5 RETREG3 RETSAT REXO1 REXO2 RFC4 RFNG RFX1 RGL2 RHBDD2 RHOT1 RIC8A RIC8B RIDA RINT1 RIOK1 RIOK3 RLIG1 RNASEH2A RNASEH2C RNF10 RNF111 RNF114 RNF121 RNF123
RNF139 RNF166 RNF20 RNF44 RNMT RO60 ROMO1 RPA2 RPF1 RPGRIP1L RPL11 RPL12 RPL13 RPL15 RPL18 RPL18A RPL24 RPL27 RPL28 RPL29 RPL31 RPL32 RPL34 RPL35 RPL36
RPL37 RPL4 RPL5 RPL6 RPL8 RPL9 RPLP2 RPP14 RPP21 RPP30 RPP40 RPS10 RPS15 RPS16 RPS18 RPS19BP1 RPS2 RPS21 RPS23 RPS25 RPS26 RPS27A RPS3 RPS5 RPS6
RPS6KB1 RPS6KB2 RPS6KC1 RPS7 RPS8 RPTOR RRAS RRP1 RRP1B RRP8 RRS1 RSBN1 RSL1D1 RSL24D1 RSU1 RTCB RTF2 RTTN RUBCN RWDD4 SAC3D1 SAFB SAFB2 SAMD10 SAMM50
SAP130 SAP30 SAP30BP SAR1B SARS1 SART1 SASS6 SAXO2 SBDS SBNO1 SCAF1 SCAP SCNM1 SCO1 SCRIB SCRN3 SCYL3 SDAD1 SDCCAG8 SDF4 SDHAF3 SDHB SEC11C SEC22B SEC23B
SEC23IP SEC61A1 SECISBP2 SEL1L SEM1 SENP2 SENP3 SENP5 SEPSECS SERAC1 SERP1 SERPINI1 SERTAD3 SESN1 SESN2 SETD3 SETDB1 SETMAR SF3A2 SF3B2 SF3B5 SFSWAP SFT2D1 SFXN5 SGF29
SGSM3 SH3BP5L SHARPIN SHKBP1 SHMT2 SHPK SHPRH SIL1 SIRT2 SIRT3 SIRT4 SKI SKIC2 SKIC3 SLC12A6 SLC25A16 SLC25A19 SLC25A26 SLC25A53 SLC27A4 SLC29A2 SLC31A1 SLC33A1 SLC35B4 SLC35E1
SLC37A3 SLC38A12 SLC38A6 SLC38A7 SLC38A9 SLC39A9 SLC4A2 SLC68A1 SLC7A6OS SLC9D1 SLIRP SLMAP SLU7 SLX1B SLX4IP SMARCAL1 SMARCE1 SMG8 SMIM11 SMIM13 SMN1 SMPD3 SMU1 SMUG1 SMYD5
SNAPC3 SNAPC4 SNAPIN SND1 SNHG12 SNHG9 SNIP1 SNORA16A SNORA44 SNORA52 SNORA61 SNORA64 SNORA65 SNORA68 SNORA78 SNORA7A SNORD12 SNORD15A SNORD19 SNORD38A SNORD55 SNORD68 SNORD72 SNORD99 SNRNP200
SNRNP27 SNRNP70 SNRPA SNRPA1 SNRPB2 SNRPC SNRPD1 SNRPE SNRPF SNRPG SNUPN SNW1 SNX1 SNX12 SNX14 SNX16 SNX17 SNX19 SNX27 SNX29 SNX3 SPATA2 SPC25 SPCS2 SPEF1
SPHK2 SPRED1 SPRTN SPSB3 SREK1IP1 SRFBP1 SRP19 SRP72 SRPRB SRRM2 SSNA1 SSR2 SSR3 ST3GAL2 STAU1 STK10 STK25 STMN1 STOML2 STRA13 STRADB STRN STX4 STX5 STXBP5
SUCLG1 SUCO SUDS3 SUFU SUGP1 SUPT16H SUPT4H1 SURF6 SWI5 SWT1 SYMPK SYNJ2BP SYS1 SYT3 SZT2 TAB3 TACC3 TACO1 TAF11 TAF3 TAF5 TAF5L TAF7 TAF8 TAF9
TAFAZZIN TARBP2 TAS1R1 TBC1D17 TBC1D22A TBC1D23 TBC1D2B TBC1D31 TBC1D8B TBCCD1 TBCD TBCE TBCK TBL3 TBP TBPL1 TBX6 TCEA2 TCEANC2 TCF12 TCHP TCOF1 TENT2 TEPSIN TERF2
TFAP4 TFB2M TFEB TFIP11 TFPT TGDS TGFBRAP1 TGOLN2 THAP1 THAP11 THAP2 THAP3 THAP4 THBS3 THOC1 THOC3 THOC5 THOC6 THRAP3 THUMPD3 THYN1 TIAL1 TIMM10 TIMM10B TIMM13
TIMM21 TIMM23 TIMM44 TIPRL TLN1 TMA16 TMCO1 TMED10 TMED2 TMED5 TMED7 TMED9 TMEM101 TMEM11 TMEM115 TMEM127 TMEM129 TMEM131 TMEM147 TMEM150B TMEM160 TMEM161A TMEM161B TMEM167B TMEM198B
TMEM203 TMEM208 TMEM214 TMEM222 TMEM234 TMEM245 TMEM258 TMEM33 TMEM43 TMEM59 TMEM69 TMEM88 TMEM94 TMOD3 TMTC3 TMUB1 TMX2 TNFAIP1 TNKS TNPO2 TNRC6A TNRC6C TOB2 TOGARAM1 TOMM22
TOMM40 TOMM6 TOMM7 TONSL TOR1A TOR1AIP1 TOR1AIP2 TOR2A TP53 TP53RK TPGS1 TPP2 TPR TPX2 TRAF7 TRAK2 TRAP1 TRAPPC11 TRAPPC13 TRAPPC3 TRAPPC4 TRAPPC5 TRAPPC8 TRIAP1 TRIM11
TRIM23 TRIM32 TRIM45 TRIP10 TRIP12 TRIP13 TRIP4 TRIR TRMT1 TRMT10A TRMT10B TRMT1L TRMT2A TRMT44 TRMT5 TRMT6 TRMT61A TRPC2 TRPC4AP TRUB1 TSC1 TSC2 TSLIG2 TSLIG3A TSN
TSNAXIP1 TSPAN4 TSSC4 TSSK6 TTBK2 TTC1 TTC13 TTC14 TTC16 TTC17 TTC33 TTC4 TTLL11 TTLL4 TUBD1 TUBG1 TUFM TUT1 TWF1 TWNK TXLNA TXLNG TXNDC9 TXNL4B TYSND1
TYW1 TYW2 TYW5 U2AF1L4 UBA1 UBA52 UBAC1 UBAC2 UBALD1 UBB UBE2D1 UBE2D2 UBE2F UBE2G2 UBE2H UBE2J2 UBE2N UBE2V1 UBE3C UBE4A UBL3 UBL5 UBL7 UBOX5 UBP1
UBQLN4 UBR1 UBR2 UBR4 UBR7 UBXN1 UBXN11 UBXN4 UBXN8 UCHL5 UCKL1 UFD1 UFL1 UGGT1 ULK2 UNC50 UNK UPF3B UQCC4 UQCR10 UQCRFS1 URM1 USF1 USHBP1 USP16
USP20 USP21 USP30 USP31 USP38 USP40 USP48 USP5 UTP11 UTP14A UTP15 UTP23 UTP25 VCPIP1 VEZT VIPAS39 VKORC1 VMA21 VMA22 VPS16 VPS33B VPS35L VPS41 VPS50 VPS51
VPS52 VPS9D1 VRK1 VRK3 VTA1 VTI1B WAPL WARS1 WASF1 WASHC3 WASHC4 WDCP WDFY2 WDPCP WDR11 WDR12 WDR24 WDR25 WDR27 WDR3 WDR35 WDR36 WDR45B WDR46 WDR53
WDR59 WDR7 WDR74 WDR75 WHR1 WIPF2 WIPI2 WIZ WNK1 WRAP53 WRAP73 WRNIP1 WTAP XAB2 XPO4 XPOT XRCC1 XRCC2 XRRA1 YAE1 YARS2 YBEY YIPF4 YIPF5 YIPF6
YJU2 YME1L1 YRDC YTHDF1 YTHDF2 YY1 ZBED6 ZBTB17 ZBTB21 ZBTB26 ZBTB33 ZBTB43 ZBTB6 ZBTB7A ZC3H10 ZC3H11A ZC3H13 ZC3H15 ZC3H3 ZC3H6 ZCCHC7 ZCCHC9 ZDHHC14 ZDHHC16 ZDHHC4
ZDHHC7 ZER1 ZFAT ZFC3H1 ZFHX2 ZFP1 ZFP14 ZFP28 ZFP90 ZFP91 ZFPL1 ZFR ZFTA ZFX ZFYVE1 ZFYVE19 ZFYVE26 ZGPAT ZHX1 ZKSCAN5 ZMAT2 ZMAT5 ZMYM4 ZNF142 ZNF146
ZNF148 ZNF169 ZNF174 ZNF180 ZNF182 ZNF189 ZNF2 ZNF219 ZNF235 ZNF236 ZNF239 ZNF24 ZNF260 ZNF263 ZNF274 ZNF276 ZNF277 ZNF3 ZNF32 ZNF335 ZNF354C ZNF358 ZNF383 ZNF384 ZNF407
ZNF408 ZNF416 ZNF420 ZNF43 ZNF436 ZNF442 ZNF444 ZNF446 ZNF451 ZNF473 ZNF513 ZNF518A ZNF565 ZNF566 ZNF598 ZNF605 ZNF606 ZNF629 ZNF646 ZNF665 ZNF668 ZNF672 ZNF676 ZNF689 ZNF691
ZNF692 ZNF726 ZNF729 ZNF768 ZNF780A ZNF780B ZNF8 ZNF800 ZNF839 ZNF878 ZNF93 ZNFX1 ZNHIT1 ZNHIT3 ZNHIT6 ZPR1 ZRANB3 ZSCAN2 ZSCAN20 ZSCAN22 ZSWIM9 ZW10 ZWILCH ZWINT ZZEF1

Set: KAT2A_MEL cell line_mm9_1
